Organism: Homo sapiens
Source: Enrichr library lncHUB lncRNA Co-Expression
Set type: genes whose expression correlates most with the named gene across public RNA-seq samples
Resource: https://amp.pharm.mssm.edu/lnchub/

Genes (100):
- ADAM20 (ADAM metallopeptidase domain 20)
- AFG2A (AAA ATPase AFG2A)
- ALMS1 (ALMS1 centrosome and basal body associated protein)
- ANKRD12 (ankyrin repeat domain 12)
- ANKRD30A (ankyrin repeat domain 30A)
- ANKRD36 (ankyrin repeat domain 36)
- ANKRD36B (ankyrin repeat domain 36B)
- ASH1L (ASH1 like histone lysine methyltransferase)
- ATXN3L (ataxin 3 like)
- C20orf144 (chromosome 20 open reading frame 144)
- CCDC158 (coiled-coil domain containing 158)
- CCDC7 (coiled-coil domain containing 7)
- CEP350 (centrosomal protein 350)
- CT62 (cancer/testis associated 62)
- DCDC1 (doublecortin domain containing 1)
- DDI1 (DDI proteasomal shuttling factor 1)
- DDI2 (DDI proteasomal shuttling factor 2)
- DENND1B (DENN domain containing 1B)
- DNAAF11 (dynein axonemal assembly factor 11)
- DNAH14 (dynein axonemal heavy chain 14)
- DUX4 (double homeobox 4)
- EFCAB6 (EF-hand calcium binding domain 6)
- EID3 (EP300 interacting inhibitor of differentiation 3)
- ELOA2 (elongin A2)
- ELOA3BP (elongin A3 family member B, pseudogene)
- ELOA3DP (elongin A3 family member D, pseudogene)
- ELOA3P (elongin A3, pseudogene)
- GARIN6 (golgi associated RAB2 interactor family member 6)
- GDAP2 (ganglioside induced differentiation associated protein 2)
- GNAT2 (G protein subunit alpha transducin 2)
- GREB1L (GREB1 like retinoic acid receptor coactivator)
- HAPSTR1 (HUWE1 associated protein modifying stress responses)
- HERC1 (HECT and RLD domain containing E3 ubiquitin protein ligase family member 1)
- HMBOX1 (homeobox containing 1)
- KIAA0825 (KIAA0825)
- MARCHF1 (membrane associated ring-CH-type finger 1)
- MINDY4B (MINDY family member 4B)
- MYO3B (myosin IIIB)
- NABP1 (nucleic acid binding protein 1)
- NBPF10 (NBPF member 10)
- NBPF11 (NBPF member 11)
- NBPF14 (NBPF member 14)
- NBPF19 (NBPF member 19)
- NBPF20 (NBPF member 20)
- NBPF26 (NBPF member 26)
- NBPF4 (NBPF member 4)
- NBPF6 (NBPF member 6)
- NEK10 (NIMA related kinase 10)
- NOTCH2NLA (notch 2 N-terminal like A)
- NPY5R (neuropeptide Y receptor Y5)
- NR2E3 (nuclear receptor subfamily 2 group E member 3)
- NSUN3 (NOP2/Sun RNA methyltransferase 3)
- OR13G1 (olfactory receptor family 13 subfamily G member 1)
- OR14A2 (olfactory receptor family 14 subfamily A member 2)
- OR1L4 (olfactory receptor family 1 subfamily L member 4)
- OR1L6 (olfactory receptor family 1 subfamily L member 6)
- OR4K15 (olfactory receptor family 4 subfamily K member 15)
- OR51I2 (olfactory receptor family 51 subfamily I member 2)
- OR51M1 (olfactory receptor family 51 subfamily M member 1)
- OR52E4 (olfactory receptor family 52 subfamily E member 4)
- OR52E5 (olfactory receptor family 52 subfamily E member 5)
- OR52E6 (olfactory receptor family 52 subfamily E member 6)
- OR52E8 (olfactory receptor family 52 subfamily E member 8)
- OR52N1 (olfactory receptor family 52 subfamily N member 1)
- OR52N5 (olfactory receptor family 52 subfamily N member 5)
- OR52W1 (olfactory receptor family 52 subfamily W member 1)
- OR56B1 (olfactory receptor family 56 subfamily B member 1)
- PATJ (PATJ crumbs cell polarity complex component)
- PBOV1 (prostate and breast cancer overexpressed 1)
- POTEC (POTE ankyrin domain family member C)
- POTED (POTE ankyrin domain family member D)
- POU5F2 (POU domain class 5, transcription factor 2)
- PSD3 (pleckstrin and Sec7 domain containing 3)
- SLC25A2 (solute carrier family 25 member 2)
- SLC7A11 (solute carrier family 7 member 11)
- SNX13 (sorting nexin 13)
- SPATA12 (spermatogenesis associated 12)
- SPATA31G1 (SPATA31 subfamily G member 1)
- SPICE1 (spindle and centriole associated protein 1)
- STH (saitohin)
- TAS2R31 (taste 2 receptor member 31)
- TEX53 (testis expressed 53)
- TLK1 (tousled like kinase 1)
- TMA16 (translation machinery associated 16 homolog)
- TPRG1 (tumor protein p63 regulated 1)
- TTC6 (tetratricopeptide repeat domain 6)
- ULK4 (unc-51 like kinase 4)
- USF3 (upstream transcription factor family member 3)
- USP17L2 (ubiquitin specific peptidase 17 like family member 2)
- USP17L7 (ubiquitin specific peptidase 17 like family member 7)
- VPS13B (vacuolar protein sorting 13 homolog B)
- WNT5A (Wnt family member 5A)
- ZBED6 (zinc finger BED-type containing 6)
- ZBTB37 (zinc finger and BTB domain containing 37)
- ZNF236 (zinc finger protein 236)
- ZNF407 (zinc finger protein 407)
- ZNF484 (zinc finger protein 484)
- ZNF587B (zinc finger protein 587B)
- ZNF782 (zinc finger protein 782)
- ZNF814 (zinc finger protein 814)

Set: LINC01808
